# acid sphingomyelin phosphodiesterase activity

Organism: Homo sapiens
Source: Gene Ontology annotations
Aspect: molecular function
Evidence codes: IBA biological aspect of ancestor; IDA direct assay; IEA electronic annotation

Catalysis of the reaction: H2O + sphingomyelin = ceramide + choline phosphate + H+ in an acidic environment.

Genes annotated directly (1):
- SMPD1 (sphingomyelin phosphodiesterase 1): enables, IDA PMID:17303575; IDA (has input sphingomyelin; has output choline phosphate(1-); has output N-acylsphingosine) PMID:17303575; IDA PMID:18815062; IDA PMID:20807762; 3 more

Identifier: GO:0061750
Synonyms: acid sphingomyelinase
Parent terms: is a sphingomyelin phosphodiesterase activity
